endo lysosomal degradation pathway defective
Caenorhabditis elegans, WormBase phenotype annotations

The degradation of endocytosed and intracellular material does not occur to the same extent as it does in control animals.

Identifier: WBPhenotype:0002236
Parent terms: is a cell homeostasis metabolism variant

Genes whose perturbation gives this phenotype (2):
- chat-1 (CDC50 family protein chat-1): (allele) WBPaper00037899
- tat-1 (Phospholipid-transporting ATPase tat-1): (allele) WBPaper00037899
